# positive regulation of monocyte extravasation

Organism: Homo sapiens
Source: Gene Ontology annotations
Aspect: biological process
Evidence codes: IEA electronic annotation; IMP mutant phenotype; ISS sequence or structural similarity

Any process that activates or increases the frequency, rate or extent of monocyte extravasation.

Genes annotated directly (5):
- JAM3 (junctional adhesion molecule 3): acts upstream of or within, IMP PMID:31926946
- CCR2 (C-C motif chemokine receptor 2): involved in, ISS; IEA
- CD47 (CD47 molecule): involved in, ISS (occurs in brain microvascular endothelial cell; part of cellular response to interleukin-1; part of cellular response to type II interferon)
- AGER (advanced glycosylation end-product specific receptor): involved in, IMP (part of cellular response to amyloid-beta) PMID:11078691
- PDGFD (platelet derived growth factor D): involved in, IEA

Identifier: GO:2000439
Parent terms: is a positive regulation of cellular extravasation; is a positive regulation of mononuclear cell migration; is a regulation of monocyte extravasation
Regulates: positively regulates monocyte extravasation
